Relations of Saccharomyces cerevisiae ATP23 in curated interaction databases, through Pathway Commons

ATP23 interacts with CCR4 (BioGRID) [PMID 29158339].